# ATOH7 (atonal bHLH transcription factor 7)

Organism: Homo sapiens
Source: ChEA3 tissue library, all tissues
Content: genes co-expressed with the factor in samples of this tissue

Co-expressed genes (300):
POU4F2, RORB, GPR6, CNTN2, BTBD8, PRPH, DUS4L, RP11-447L10.1, LGR4, FAM220CP, PCDHB14, RP11-436J20.1, ARR3, AGBL3, LRP2, LRRTM1, RP11-332L8.1, CHD7, RP4-657E11.10, SIX6, CXADRP1, JAKMIP2, FOXN4, EGR4, RP11-228M15.1,
TCEANC, MAB21L1, PTPRQ, KCNIP1, ZNF177, ILDR2, RAB41, PNPLA8, TDRKH, RPS3P1, HMX1, ANK2, MFSD11, CADM1, RP11-1074O12.1, STMN4, H4C5, DLX6, ARC, FAT3, ZNF555, GRM5, RNF182, RP4-607J2.1, DOP1A,
NOP56P2, DUSP10, RP11-392A14.9, CRB1, SLC18B1, KBTBD6, ZNF550, EVC2, C12orf71, RBM4B, FDFT1, SYT4, PHAF1, KLHL7, SORCS1, RELN, SCN1A, SFRP2, RP11-77K12.5, ZNF704, SORCS2, RP1-101G11.2, EXOC1, KALRN, PCDHGC4,
DTX4, SNRPN, ACVR2B, PTPRO, SRGAP3, RP11-17M15.2, CELSR3, DMRT1, RABGAP1, RCOR2, TSPYL4, HBP1, DET1, CRACD, LCA5, DCUN1D2, ALMS1, POU6F2, ADD2, SAMD7, RCE1, TMTC2, CHRNB3, CHCT1, DAGLA,
COQ8B, GFRA3, LMO3, SLITRK5, VSX2, HEXIM2, DRGX, RP11-745A24.2, PRKCZ, TCP11L1, PLCG2, RALGAPA1P1, COL25A1, NNAT, ZNF608, PHIP, OR6L2P, TIGD5, NELL2, EPHA5, AKAP6, AJM1, CLRN1, H2AC8, KCNS2,
PCBP4, C6orf120, CBX5, RP11-266K4.1, TENM4, PANK3, PALM3, FAAP100, CLEC4F, CHRNA4, PTPRD, FBXO42, COL9A1, GGCX, INVS, CPEB2, DPYSL5, H2BC14, OPTC, HERPUD1, E4F1, PCDH7, DACH1, NTN3, LRRC24,
CNTN6, LENEP, ADGRL3, FXYD6, GPS2P1, ZNF322P1, GRM2, GGT7, VAX2, EPHA6, TMTC4, SPSB4, ACP4, RP11-167N24.3, H1-5, SFXN1, ZSCAN26, NEUROD4, CDON, ZNF667, ZBED11, CXorf58, KIF1B, B3GALT1, DST,
OR7E26P, RBP3, CDH10, RUFY2, SPRYD7, COX20, MAB21L2, MLST8, CIMAP1A, PEX39, FAT4, SLC4A8, H3C11, PITPNM1, CRMP1, DPY19L2P3, NPPC, EGFEM1P, CPSF6, IFFO1, RNF212B, ABCB11, ULBP1, CIMAP1B, AC004980.7,
ZBTB12, PSPHP1, RP11-468E2.2, ZNF446, ZNF627, SOX1, AC138517.6, MYO16, FAM171A1, RP11-61N20.3, H2AC14, IMPG2, KAZALD1, AGK, CLASP1, TMCC1, ZNF675, WFIKKN1, OTOG, RP11-475E11.9, DCHS1, SLC30A5, MYO6, TUBB2B, TTC9B,
ZNF84, SNX16, RP11-1021N1.1, APBB3, C1orf216, SOHLH1, CDK4P1, RP3-403A15.5, TFAP2D, RP11-152F13.13, DPY19L2P2, HCN3, PLEKHG1, WDFY3, TUBB2BP1, NREP, ELFN1, SOCS5P2, CDK5R2, CCDC28A, H1-2, BEST1, PPFIA2, REC8, ADCY1,
H2BC27P, FZD3, S1PR3, THAP12P2, EPHB2, UBE2SP2, NSD2, H2BC3, C11orf87, RP11-69H7.2, RAPGEF2, ADGRL2, ZNF79, CD300LD, VDAC1P7, TMX2, H3C2, PRRC2B, FREY1, SMPD4, SACS, FIGNL2, MED28, TRPM3, XPR1,
FZR1, TENM3, DPF2, FARSB, WDR27, CHRNB2, PCDHGB6, ATP6V1B1, DMTF1, NAALAD2, PRAMEF1, DMPK, SGIP1, USH2A, TAS2R3, FN3KRP, RP11-14I17.1, H3C7, RP11-162P23.2, GLRB, CLVS2, CYP26C1, RO60, GSTT1, NBEA
